Gene list: mei-1
Organism: Caenorhabditis elegans
Source: WormEnrichr library PPI Hubs BioGRID 2018
Set type: interaction partners of the named gene

Genes (9):
gars-1, rpl-18, srd-7, mei-1, mei-2, rpl-4, F47G4.4, mel-26, rpl-17
